prd (paired)
Drosophila melanogaster, TFLink, small- and large-scale evidence

Targets (2):
- eve (even skipped)
- gsb (gooseberry)
